Gene set: smg1
Species: Homo sapiens
Database: Harmonizome dataset GeneRIF Biological Term Annotations
Description: SMG1 phosphatidylinositol 3-kinase-related kinase. This gene encodes a protein involved in nonsense-mediated mRNA decay (NMD) as part of the mRNA surveillance complex. The protein has kinase activity and is thought to function in NMD by phosphorylating the regulator of nonsense transcripts 1 protein. Alternatively spliced transcript variants have been described, but their full-length nature has yet to be determined. [provided by RefSeq, Mar 2013] (NCBI Entrez Gene Database, 23049)
Set type: biological term
Association: gene-biological term associations from literature-supported statements describing functions of genes
Measurement: association by literature curation

Genes (12):
UPF1, MIR125A, MTOR, GSPT1, TELO2, CSNK2A1, SMG6, SMG1, HIF1A, ETF1, SMG8, UPF2
